# Liver_Tretiakova09_13genes

Organism: Homo sapiens
Source: GeneSigDB
Tissue: Liver
Study organism: Human
Platform: affy_U133A
Source paper: PMID 20546333, Table31

Table 3. Comparison of gene profiling among different tissue types; Group-based comparisons for HCC-C (cirrhosis-associated hepatocellular carcinoma) versus the corresponding CB group and for HCC-NC (hepatocellular carcinoma arising in non-cirrhotic liver)versus NCB group are shown

Genes (9):
PAK1 RASA2 RP11-87C12.2 CCND1 TP53BP2 RASA3 TP53BP1 TP53I3 RASA1
